Sc5d
Mus musculus, miEAA, miRTarBase mature

microRNAs (10):
mmu-miR-10a-5p, mmu-miR-10b-5p, mmu-miR-139-5p, mmu-miR-181a-5p, mmu-miR-3082-5p, mmu-miR-339-5p, mmu-miR-431-5p, mmu-miR-665-3p, mmu-miR-669e-5p, mmu-miR-694
